Organism: Mus musculus
Source: Gene Ontology annotations
Aspect: biological process
Evidence codes: IDA direct assay; IEA electronic annotation; IMP mutant phenotype; ISO sequence orthology; ISS sequence or structural similarity

Genes annotated directly (5):
- Rhod (ras homolog family member D): acts upstream of or within, IDA PMID:23034183; IMP PMID:23034183
- Npr2 (natriuretic peptide receptor 2): involved in, IMP PMID:29199951
- Elk1 (ETS transcription factor ELK1): involved in, ISS; ISO; IEA
- Crkl (Crk like proto-oncogene, adaptor protein): acts upstream of or within, IMP PMID:16399079; IMP PMID:19307307
- Ier2 (immediate early response 2): involved in, ISS; ISO; IEA

Genes annotated directly: involved in, IEA (5):
Kcnc1, Pth, Scgb1a1, Kl, Casr

Further genes annotated to more specific terms (73):
Ccl5 Ccn2 Cd44 Cep57 Chrd Churc1 Col1a1 Cps1 Cxcl13 Dll4 Dstyk Egr3 Enpp1 Ext1 Ext2 Fat4 Fgf1 Fgf10 Fgf15 Fgf16 Fgf17 Fgf18 Fgf2 Fgf20 Fgf21
Fgf22 Fgf23 Fgf3 Fgf4 Fgf5 Fgf6 Fgf7 Fgf8 Fgf9 Fgfr1 Fgfr2 Fgfr3 Fgfr4 Fgfrl1 Flrt1 Flrt2 Flrt3 Frs2 Frs3 Gclc Gclm Grb2 Hyal1 Hyal2 Ift80
Iqgap1 Itgb1bp1 Kdm5b Kif16b Klb Lhx1 Ndnf Ndst1 Nog Nr4a1 Postn Ptpn1 Ptpn11 Rab14 Shcbp1 Sos1 Star Tbx1 Tbx2 Trim71 Zfp36 Zfp36l1 Zfp36l2

GO term: response to fibroblast growth factor
Any process that results in a change in state or activity of a cell or an organism (in terms of movement, secretion, enzyme production, gene expression, etc.) as a result of a fibroblast growth factor stimulus.
Identifier: GO:0071774
Synonyms: response to FGF stimulus; response to fibroblast growth factor stimulus
Parent terms: is a response to growth factor
Child terms with annotated genes: cellular response to fibroblast growth factor stimulus (76)
